Short stature-brachydactyly-obesity-global developmental delay syndrome
Homo sapiens, Orphanet rare diseases and associated genes

A rare genetic, multiple congenital anomalies syndrome characterized by short stature, hand brachydactyly with hypoplastic distal phalanges, global development delay, intellectual disability, and more variably seizures, obesity, and craniofacial dysmorphism that includes microcephaly, high forehead, flat face, hypertelorism, deep set eyes, flat nasal bridge, averted nostrils, long philtrum, thin lip vermilion, and short neck.

Identifier: ORPHA:464288
Parent terms: is a Acromelic dysplasia; is a Syndromic obesity; is a Multiple congenital anomalies/dysmorphic syndrome-intellectual disability; is a Genetic multiple congenital anomalies/dysmorphic syndrome-intellectual disability

Associated genes (1):
- PRMT7 (protein arginine methyltransferase 7): disease-causing germline mutation(s) (loss of function), PMID:26437029
